Organism: Homo sapiens
Source: ChEA3 tissue library, brain
Content: genes co-expressed with the factor in samples of this tissue

Co-expressed genes (299):
RP11-443P15.2 AKR1C3 AKR1B10 NQO1 AKR1C2 SQSTM1 AKR1C7P OFD1P1Y RP11-350J20.9 AKR1C1 PKM ECM1 SRXN1 MMP14 LOXL2 EPHX1 G6PD IGFBP5 RTL3 FOXF1 P4HB LAMB1 FTL APCDD1L LGALS1
COL6A3 COPZ2 PRDX1 LOXL1 NIBAN2 INHBA PDGFRB POSTN TGFB1 COL4A1 IGFBP7 ALDH3A1 CXCL12 ASPH ETS1 COL7A1 CASP1 TNFRSF11B CHPF2 COL4A2 SEC61A1 CES1 AHR MSN CAVIN1
PLOD2 ITGB1 CSPG4 COL6A2 ITGA11 MMP2 EHD2 CALR CSF1 TCIRG1 TPM2 SHC1 MVP SCARF2 TAGLN2 AC073621.2 FLNA RRBP1 RCN3 MYOF IRAK1 GREM1 FBN1 EFEMP2 PLOD1
TGFBI HCG4P7 FURIN GANAB MEDAG UCN2 FN1 LIF ASB5 THBS1 THBS2 TPM4 OSGIN1 PIEZO1 TNFRSF12A SERPINH1 ENG BMP1 VASN COL5A1 CARD16 PAPSS2 CTSD CD151 MYH9
ITGA5 FOXL1 EHBP1L1 CTHRC1 ITGB3 RHOC GJD3 CD109 IGFBP6 CAVIN3 TRAM2 SPSB1 SLC4A2 SBNO2 LASP1 PADI3 ECE1 LRRC59 FAP SLC6A6 HHIPL2 ARHGDIA ANKRD52 TBX18 QSOX1
EIF4G1 WNT5A CLIC4 FAM20C WDR1 COL6A1 PSG4 TLN1 CDKN2B CAP1 PPIB MYL9 ACTN4 LTBP3 FXYD5 FKBP10 ANXA6 FSTL3 KIRREL1 SPOCD1 XXBAC-BPG246D15.9 ITGA3 KDELR3 HLA-H NACC1
CPA4 STEAP3 SNAI2 ZNF469 ADAMTS12 LTBP2 COL12A1 F2RL2 SURF4 TBX3 IER3 HDLBP PFN1 ADAMTS14 TBC1D2 SERPINA9 S100A11 CD163L1 ABCC1 KRTAP1-5 NOMO1 TIMP1 KIFC3 PLP2 COL5A2
TGFBR2 TPD52L2 PGAM1 MYO1C OSMR S100A6 SEMA7A GLIPR1 CCL26 MLPH PDIA3 LAMC1 P4HA2 S100A3 HEXB CHPF C1R CAV1 PFKP EMILIN1 GALNT2 GRN MFGE8 TSPO PCOLCE
ACTN1 SYDE1 LOX TMCO4 A4GALT SPARC HOXD11 SEC24D GATA6 EMP3 COL1A2 MXRA7 IL6 ANXA1 FRMD6 SSC5D CAPN1 AP2M1 TXNDC5 AMIGO2 LAMP1 ADAMTSL1 RTP4 FLNC GUCY2EP
RIC8A BHLHE40 TBX2 COL1A1 TNFRSF10D CAPNS1 IGFBP3 TRBC2 CD1D CAPN2 HTR7 ELL2 PLOD3 LMF2 GCLM ISY1-RAB43 RP11-573D15.1 DNASE1L1 FBLN2 ESYT1 TSSK5P SMTN CGB8 SLC16A3 CTSA
MARVELD1 GNG12 PVR ZYX RAB1B COPG1 IKBKGP1 SLC38A2 USP5 P3H1 MICAL2 F2RL1 LAMA4 HLA-A TICAM1 MMP3 GALNT10 PTGER2 PLAU BSG NDST1 TUBB4B KCNN4 EIF3B DCSTAMP
MGAT4B NNMT NUCB1 GPAT3 NID2 FOXC2 PRKCSH YKT6 TSPAN17 OGDH H2BC10 TIMP2 CCN4 ARFGAP1 PLEC KRT79 APOBEC3B PLPP4 AC093724.2 RRAS TFE3 H4C6 TXNRD1 RPN1

Transcription factor: MSC (musculin)
